# hormone biosynthetic process

Organism: Canis lupus familiaris
Source: Gene Ontology annotations
Aspect: biological process
Evidence codes: IBA biological aspect of ancestor; IEA electronic annotation

The chemical reactions and pathways resulting in the formation of any hormone, naturally occurring substances secreted by specialized cells that affects the metabolism or behavior of other cells possessing functional receptors for the hormone.

Genes annotated directly (2):
- CYP1A1 (cytochrome P450 family 1 subfamily A member 1): involved in, IBA; IEA
- CYP1A2 (cytochrome P450 family 1 subfamily A member 2): involved in, IBA; IEA

Genes annotated directly: involved in, IEA (5):
CHST8, CYP17A1, CYP1B1, CYP21A2, STAR

Further genes annotated to more specific terms (19):
- SRD5A1 (steroid 5 alpha-reductase 1)
- CYP27C1 (cytochrome P450 family 27 subfamily C member 1)
- TSPO (translocator protein)
- CYP11A1 (cytochrome P450 family 11 subfamily A member 1)
- AANAT (aralkylamine N-acetyltransferase)
- CYP24A1 (cytochrome P450 family 24 subfamily A member 1)
- HSD17B2 (hydroxysteroid 17-beta dehydrogenase 2)
- RDH8 (retinol dehydrogenase 8)
- CYP27B1 (cytochrome P450 family 27 subfamily B member 1)
- HSD17B7 (hydroxysteroid 17-beta dehydrogenase 7)
- CYP27A1 (cytochrome P450 family 27 subfamily A member 1)
- HSD17B1 (hydroxysteroid 17-beta dehydrogenase 1)
- CYP11B1 (cytochrome P450 family 11 subfamily B member 1)
- HSD17B8 (hydroxysteroid 17-beta dehydrogenase 8)
- ASMT (acetylserotonin O-methyltransferase)
- HSD17B6 (hydroxysteroid 17-beta dehydrogenase 6)
- SRD5A2 (steroid 5 alpha-reductase 2)
- MED1 (mediator complex subunit 1)
- CYP19A1 (cytochrome P450 family 19 subfamily A member 1)

Identifier: GO:0042446
Synonyms: hormone anabolism; hormone biosynthesis; hormone formation; hormone synthesis
Parent terms: is a biosynthetic process; is a hormone metabolic process
Child terms with annotated genes: C21-steroid hormone biosynthetic process (7); androgen biosynthetic process (4); estrogen biosynthetic process (7); mineralocorticoid biosynthetic process (1); melatonin biosynthetic process (2)
